Disease: dystonia 37, early-onset with striatal lesions
Species: Caenorhabditis elegans
Database: Alliance of Genome Resources disease annotations
Description: A dystonia characterized by the onset of progressive dystonia, dysphagia, and choreoathetosis in the first months or years of life that has material basis in homozygous or compound heterozygous mutations in the NUP54 gene on chromosome 4q21.
Identifier: DOID:0060956
Synonyms: DYT37
Parent terms: is a autosomal recessive disease; is a dystonia
Evidence codes: IEA electronic annotation

Associated genes (1):
- npp-1 (Nucleoporin Nup54 alpha-helical domain-containing protein): implicated via orthology, IEA based on NUP54 (Hsa)
